GO0017112 rab guanyl nucleotide exchange factor activity
Rattus norvegicus, miEAA, miRWalk GO mature

microRNAs (1):
- rno-miR-292-5p
